PIP5K1A (phosphatidylinositol-4-phosphate 5-kinase type 1 alpha)
Homo sapiens, KEA3, STRING library

Content: functional partners from STRING

Associated proteins (839):
ARF4, ITSN1, BLCAP, PSMD5, RBM25, FGGY, PRKG2, CKS2, RAP1B, PLCD3, FYRD1, PIK3C2B, PPP2CA, RAC1, PSMD1, DGKB, CLTC, MAP2K5, PLCG2, ASH2L, HPCA, LRP6, SFT2D2, CALM2, MCM4,
STAMBP, BIRC6, SIRT1, SCN4A, PPP3CC, PSMA3, AGPAT3, MCOLN2, TRIM27, PBRM1, UBQLN1, CDC73, VPS45, ASAP2, NEMF, UBE2N, WDR31, NPAT, CETN3, PPIAL4A, CEPT1, PLCXD3, CRACR2A, ACSBG1, INPP5F,
RABL2A, PFN4, PIP4K2A, ARHGEF3, RHOD, PSD3, AP2M1, PLCD4, VPS52, RND1, MRPL3, TBC1D16, PROCA1, RAB13, KCNA2, PTDSS2, SFT2D1, RHOJ, EIF3F, CAMK1G, ITPKA, PIK3R3, FLNA, ZFAND4, MYO1C,
LARP4, PSMD11, PPIA, BRD3, RPL3, NEDD8-MDP1, COPS6, PDPK1, PPP6C, CDK6, STAB2, LMF2, PIK3C2A, STOML2, CACNG3, EIF4B, PIK3CA, ROCK2, PTPRQ, EXOC2, SLC2A13, AP1M1, DAPK1, DGKI, RAB7B,
CSNK1A1, OASL, MED1, PPM1F, TBX19, PTEN, BRK1, MCEE, HELQ, KREMEN1, WNT3A, PPP4C, TTC7B, FHIP2A, VRK3, ANO8, TTBK1, PSMD6, PRKACB, MACROH2A2, PIK3R5, PLCB4, CSNK1G1, HELZ, ELF1,
PACSIN1, RHOV, VCL, TMED2, AKT1, ACTG1, RAB11A, ZFYVE19, EPN2, PIK3C3, CALM1, RPS28, PEMT, PSENEN, MYSM1, RHOF, ARL14, SRP9, UBE2E3, RSRC2, CCZ1B, INPP4A, TLN1, PLCH2, ZC3H18,
GHDC, PPIAL4F, PARVG, WDR45B, KCTD12, CREBBP, UCHL5, RETREG3, SYNJ1, CSNK1A1L, MAGI3, DNAJC5B, UBE2B, MTMR12, PHB1, INPP5E, GCK, EP300, EXOC5, DIAPH1, MYH9, INPP5B, DIPK1B, PSMA7, NARS2,
TARBP1, ATP6V1A, VAC14, SEC14L1, KIF22, PLAAT3, BRD4, PSMC4, INPP5J, SEC14L3, ISG15, PIK3CD, TUFM, MAP2K2, PPM1E, AP3B1, TRIM41, TMEM205, KLHL24, AASDH, SH3PXD2A, XK, GK, TBL1X, TCF7L1,
SLC2A10, UBE2U, TP53TG5, RAB29, UBE2A, ARL15, PKN2, PSMC6, SNAP23, GPR37, UBQLNL, HEXIM2, ROCK1, ARL6, CTNND1, PRKX, PI4KB, STAG2, RAB40A, GUCA1B, SLC2A6, FMN1, CFTR, ELOA, SYT3,
IPMK, RHOH, TRAPPC3, RAB40AL, PSMA8, NCALD, ARL5B, PPEF2, UBAP1, DGKZ, IMPDH1, IQGAP1, PIP4K2B, CDC6, SNCA, PELP1, POTEJ, ARL4C, PLD2, ZNF740, ATM, CAPN15, INTS10, QRFPR, RNF115,
CELF1, TRIM5, GTF3C5, PSMD12, PI4K2A, RAB6A, PSMD4, MIOX, CTR9, UBQLN3, AADAT, LYST, PKN3, PLD1, ABCC12, MPND, SULT2B1, PPP3CB, SPAG9, ARL14EP, AK9, EPB41L4A, GBP5, GSN, PITPNM3,
SEMA5A, WDR18, IDH3G, PPP1CA, ANKRD44, MET, BTK, BRAF, A1BG-AS1, SLC39A14, TAL1, RAB12, PSMA6, PSMB3, TPTE, UBD, PLCZ1, MBOAT7, PSMC3, PPM1G, SHANK2, GOLGA4, PLD6, HGS, UBL7,
CORO1A, RIT2, BRDT, ANP32D, PRKACA, PPP5C, ATP6V0A2, FER, RPL21, MRPL57, FRAT1, PFN2, SURF6, SH2D1A, CSNK2A2, KIAA2012, PRKCA, UBQLN4, SIAH2, TCF7L2, GNE, PIK3CG, CLIP1, RAPGEF6, RHOA,
RAB4A, RAC2, ARFGEF3, NMB, AP3B2, TRIM23, EXOC6, ARL11, UBAC1, SLC2A12, KATNAL1, ABCC5, LCMT1, MTMR14, PIP5KL1, PPP3CA, AP1B1, CDK4, CALM3, PLCB1, RNASEH2A, ZNF81, NEDD8, PIKFYVE, ARL5A,
ACTG2, ATG2A, RAB41, UBE2K, MTX1, ITPKC, EHD3, RAB15, TTC7A, AGO1, BPTF, DNAAF11, NENF, RHOG, PLCD1, PPP1CC, DYNC1H1, IMPA1, RAB28, RAB6B, CDC7, ARID5A, RAB40B, RAB6C, PPEF1,
PPP5D1P, PIK3R4, PLCG1, SYDE2, ORAI1, SMAD5, PSMC2, RNF126, SART1, APLP1, SUV39H2, KATNAL2, COPB1, PRKCH, CDC42, PSMC1, BOLA2B, PKN1, TTBK2, PI4KA, DGKG, SOAT2, MTOR, NRXN3, RHOB,
GIPC1, PLCH1, CDKL2, HMOX1, MPZL1, WASL, PLCL2, VRK2, MED22, PRKCQ, DACH2, UBE2E2, GTSE1, ANK2, RALA, PRKG1, BTN3A2, RHOU, ADGRD2, NPTXR, WASF2, PGK2, RAB40C, HMBOX1, UBQLN2,
BCL9, NCS1, TCP1, EPN3, PIP5K1B, RHOBTB3, SNAP29, PSMB11, TSPAN2, PSMD3, PRKCE, UBBP4, ACTA1, ACTB, SH3PXD2B, PIANP, JUP, MYO5C, MYO1E, EYA1, WIZ, SNAP47, CTNNA1, SKA3, CDH1,
WASF1, COPS5, IL4I1, POTEF, CPNE6, PLA2G2F, RAB8B, TRERF1, PIK3CB, PPP2CB, SMG1, PIK3R1, ARFGAP3, KSR1, IP6K1, MGAT3, IPO4, RAB36, RAB10, NOXO1, MIR9-1HG, SERPINB5, BRD2, UBB, SACK1E,
ACTC1, MYO1F, WSCD1, CCZ1, ATG2B, HEXIM1, SHANK1, CSNK1D, GLO1, CDIPT, PDSS1, PDHX, AK8, PGS1, MTMR7, LUC7L, CDC34, EXOC6B, POTEE, PSMA5, BOLA2, HTATSF1, RPH3AL, DENND5A, DNM1,
PIP4P2, SUPT16H, CDC50A, ARFIP1, FIG4, SCIN, ATP6V0A1, GTF2F2, CH25H, STAMBPL1, PPME1, KATNA1, INPP5A, UBL4B, TNFSF15, NR1D1, TRIM15, ZFP37, DRC9, FAU, GCC2, CLIP3, THOC6, PFN1, UBC,
EPN1, PSMB8, PITPNM2, ADGRG7, FXN, PDCD6IP, PSMA1, PARD3, IMPDH2, ATAD2B, RAC3, CXCR5, NRF1, GART, SPRY4, ATAD2, GK2, COP1, DAB2IP, KREMEN2, GK5, ARF3, PPM1K, RPL3L, RPS27A,
YWHAH, SEC61G, NLGN2, BAP1, PTPRCAP, SMAD1, ARL17B, ARPC3, TACR1, MAMDC2, ARL4D, SARS1, EFR3A, CSDE1, PSMB2, WSCD2, PIK3C2G, RAD54B, RHOQ, LIMK1, PAF1, CCDC50, PSMB5, PSD4, MRPS5,
RHOBTB1, PRKACG, SYNJ2, CSNK2B, ILKAP, PREX2, RAB25, PPIAL4D, MCOLN3, INPP5K, PSMC5, PITPNM1, WDR64, RABL2B, SLC45A1, TUT1, RAB11B, MYO1G, GAPDHS, USP36, SMC4, MYO5B, STXBP2, TRIM62, PTPRR,
BCAS3, S100P, RAB44, PEG10, GPATCH1, PRKCD, VRK1, LUC7L2, NET1, PDE7A, ENTREP3, ABCB6, LRGUK, MED7, CETN2, IPO5, PPP1CB, PI4K2B, ITPK1, PIK3R6, ACTN4, BCCIP, STAB1, CDC25C, SEC14L5,
ASB4, GPR176, MYO10, TEC, PLEKHG2, ZSCAN31, SEC14L2, RYR1, CHEK1, EPHB3, BAZ1B, ACTA2, PRKDC, CSNK1G2, SACM1L, ZFYVE1, CDC23, FRRS1L, PPP2R2B, NALCN, FGF12, PITPNC1, ACTR2, CCNG2, GMPS,
SRPRA, PSMB1, RAD17, RAB34, RAB5A, ITSN2, PP2D1, EFCAB14, ME3, VDAC2, VPS13C, UBL4A, OCRL, MTMR1, DGKE, CSNK1E, PFKM, CTNNB1, OSBPL11, SPTBN4, DCPH1, ARL4A, RND2, EXOC3, EXOC7,
TSR3, LEO1, CASP3, SPX, GJA4, GPR84, PLCE1, POTEI, INPP5D, PLA2G12A, SERPINA4, MAP2K1, PCBD2, PFKP, CDK18, PSMD8, RHOBTB2, TLNRD1, TADA3, CAMSAP1, PIP4K2C, SYT1, ITPKB, SRP54, CAMK4,
PDZK1, ENOX1, PLCB2, NPDC1, ENOX2, ARL17A, PHB2, CENPB, EMP3, PPM1D, CSNK1G3, FYCO1, BRCC3, TFAP2E, PSMD9, HECTD1, PICALM, PITPNA, INPP4B, RAD23A, RAB3IP, AFAP1L2, WIPI2, PSMB7, PLCB3,
PLCL1, TRRAP, RAB31, PIK3R2, INPPL1, C16orf90, ZMYM5, RAD23B, SPTLC1, RBSN, PSMB10, ANO10, ACSL3, RND3, ANAPC4, RASEF, SDHB, FDFT1, ZMYND12, TEKT1, PSMD7, ACOD1, SH2D1B, SKIC8, SLC26A4,
ARF1, PSMD2, EFR3B, MYH10, TLN2, PRDM16, AP1S3, SYT2, MYO5A, FHL2, TBC1D20, MAPKAP1, MTFR1, RAD21, RPS3, PSMA4, MAST2, UFC1, PITPNB, ARL9, POTED, EIF2AK3, CALML5, ENSA, ME1,
RCHY1, ATP6V0A4, ARHGAP33, TAB1, SSRP1, RACK1, MAPRE3, RAB8A, TCIRG1, AP2B1, EXOC4, PFDN2, ACTN1, TUBAL3, ACTR3B, GGA3, RNF213, DNM2, DNHD1, PDZD2, RABL6, NUDT2, NCOA2, PIP4P1, WIPI1,
ARL5C, ISYNA1, PARD3B, PFKL, ARF5, RANBP6, AP4B1, SNAP25, PPM1L, HPCAL1, ARPC1B, PIP5K1C, TMUB2, SHPK, ENTREP1, ANP32A, TIMM8A, DNAJC5, PNKD, ATR, ZFPM2, TPP2, CETN1, RAB7A, BANF1,
UBE2G1, PSMA2, TMTC2, PSMD14, RHOC, SLC2A8, EZR, ZNF362, PPIAL4G, ARF6, IMPA2, PHKG1, TADA1, PCSK5
